GO term: positive regulation of potassium ion transport
Species: Bos taurus
Database: Gene Ontology annotations
Description: Any process that activates or increases the frequency, rate or extent of the directed movement of potassium ions (K+) into, out of or within a cell, or between cells, by means of some agent such as a transporter or pore.
Identifier: GO:0043268
Synonyms: positive regulation of K+ transport; positive regulation of potassium transport; up regulation of potassium ion transport; up-regulation of potassium ion transport; upregulation of potassium ion transport
Parent terms: is a regulation of potassium ion transport; is a positive regulation of monoatomic ion transport
Regulates: positively regulates potassium ion transport
Child terms with annotated genes: positive regulation of potassium ion transmembrane transport (6)
Aspect: biological process
Evidence codes: IEA electronic annotation

Genes annotated directly (2):
- ACTN2 (actinin alpha 2): involved in, IEA
- KIF5B (kinesin family member 5B): involved in, IEA

Further genes annotated to more specific terms (6):
KCNQ1, KCNH2, ATP1B3, FHL1, NPPA, AKAP6
